PMC9538974-JCB 202111137 TableS3.xlsx-AD16 EX527 Up Genes GO BP-Unnamed 30
Homo sapiens, Enrichr library Rummagene signatures

Study: PMC9538974
Set type: gene sets mined from supplementary tables of open-access papers
Resource: https://rummagene.com/

Labelled up (15):
- ABCA1 (ATP binding cassette subfamily A member 1)
- BMPR1A (bone morphogenetic protein receptor type 1A)
- GRB10 (growth factor receptor bound protein 10)
- GSK3B (glycogen synthase kinase 3 beta)
- INSR (insulin receptor)
- IRS1 (insulin receptor substrate 1)
- IRS2 (insulin receptor substrate 2)
- MSN (moesin)
- MYO5A (myosin VA)
- NEO1 (neogenin 1)
- NTRK2 (neurotrophic receptor tyrosine kinase 2)
- PLCG1 (phospholipase C gamma 1)
- PPARGC1A (PPARG coactivator 1 alpha)
- SELENON (selenoprotein N)
- SRF (serum response factor)
